Organism: Drosophila melanogaster
Source: Alliance of Genome Resources curated wild-type expression

Genes expressed here (1):
- Gr93a (Gustatory receptor 93a): (third instar larval stage, in situ reporter) PMID:27486388

Structure: larval dorsal pharyngeal gustatory receptor neuron DP5
Gustatory receptor neuron of the larval dorsal pharyngeal sense organ (Choi et al., 2016). There is one of these cells per hemisphere and it expresses Gr93a (Choi et al., 2016).
Identifier: FBbt:00047434
Synonyms: GRN DP5; larval gustatory receptor neuron of the epiphysis DP5
Parent terms: is a larval gustatory receptor neuron of the dorsal pharyngeal sense organ
